# External Carotid Artery Thrombosis

Organism: Homo sapiens
Source: DisGeNET, curated associations
Class: Disease or Syndrome

Associated genes (4):
- SERPIND1 (serpin family D member 1): score 0.30; CTD; 1 papers
- ITGA2B (integrin subunit alpha 2b): score 0.30; CTD; 1 papers
- ITGB3 (integrin subunit beta 3): score 0.30; CTD; 1 papers
- KLKB1 (kallikrein B1): score 0.30; CTD; 1 papers

UMLS: C0750989
